Phenotype: visual primordium
Species: Drosophila melanogaster
Database: FlyBase phenotype annotations (phenotypic class, or the anatomical structure affected)
Description: Primordium that develops from the posterior procephalic region of the embryo and gives rise to visual structures of the larva and adult (Green et al., 1993; Chang et al., 2001). An optic placode forms from cells of the visual primordium when they become columnar in shape towards the end of stage 11 (Green et al., 1993; Chang et al., 2001). This placode invaginates during stages 12-13, forming a deep pouch of approximately 85 cells (Green et al., 1993). Its ventral lip segregates from the rest of the primordium and develops into the Bolwig organ (Green et al., 1993). The remainder of the placode, which will form the optic lobe, detaches from the surface of the embryo and attaches to the lateral brain, maintaining a tubular appearance until larval hatching (Green et al., 1993). Its anterior and posterior domains will become the larval inner and outer optic anlage, respectively (Chang et al., 2001). The cells that will become the eye disc are anterior and dorsal to the optic lobe placode cells (Chang et al., 2001). They move into the interior of the embryo during head involution, when they are pushed under the dorsal ridge (Huang et al., 2017).
Identifier: FBbt:00001059
Parent terms: is a developing embryonic structure; is a primordium; is a anterior ectoderm derivative; part of early extended germ band embryo

Genes whose perturbation gives this phenotype (5):
- so (sine oculis): so<3> PMID:7910468; so<3> PMID:10357938; so<8> PMID:7910468; 6 more
- aop (anterior open): aop<e2d> PMID:8575295
- shg (shotgun): shg<g317> PMID:8598295
- eya (eyes absent): eya<cli-IID> PMID:10357938
- aos (argos): aos<257> PMID:8834476
